# Bladder-mast Cell

Organism: Homo sapiens
Source: Enrichr library Tabula Sapiens
Set type: marker genes of a cell type
Resource: https://tabula-sapiens-portal.ds.czbiohub.org/

Genes (100):
- RPL7A (ribosomal protein L7a)
- RPL34 (ribosomal protein L34)
- MT-ND4 (mitochondrially encoded NADH dehydrogenase 4)
- GAPDH (glyceraldehyde-3-phosphate dehydrogenase)
- MT-CYB (mitochondrially encoded cytochrome b)
- RPL36 (ribosomal protein L36)
- MT-CO2 (mitochondrially encoded cytochrome c oxidase II)
- RPL36AL (ribosomal protein L36a like)
- RPS15A (ribosomal protein S15a)
- RPL8 (ribosomal protein L8)
- RPL41 (ribosomal protein L41)
- EIF1 (eukaryotic translation initiation factor 1)
- RPS24 (ribosomal protein S24)
- RPS5 (ribosomal protein S5)
- RPS21 (ribosomal protein S21)
- TMSB10 (thymosin beta 10)
- HPGDS (hematopoietic prostaglandin D synthase)
- UBB (ubiquitin B)
- RACK1 (receptor for activated C kinase 1)
- JUND (JunD proto-oncogene, AP-1 transcription factor subunit)
- FTH1 (ferritin heavy chain 1)
- FAU (FAU ubiquitin like and ribosomal protein S30 fusion)
- RPS29 (ribosomal protein S29)
- RPL18 (ribosomal protein L18)
- TPT1 (tumor protein, translationally-controlled 1)
- RPL30 (ribosomal protein L30)
- RPL6 (ribosomal protein L6)
- RPS27A (ribosomal protein S27a)
- RPL35A (ribosomal protein L35a)
- RPS18 (ribosomal protein S18)
- RPL39 (ribosomal protein L39)
- HSP90AA1 (heat shock protein 90 alpha family class A member 1)
- RPS16 (ribosomal protein S16)
- RPS28 (ribosomal protein S28)
- LMNA (lamin A/C)
- TMSB4X (thymosin beta 4 X-linked)
- AREG (amphiregulin)
- RPS13 (ribosomal protein S13)
- RPS4X (ribosomal protein S4 X-linked)
- RPL13A (ribosomal protein L13a)
- RPS3A (ribosomal protein S3A)
- CD69 (CD69 molecule)
- RPL5 (ribosomal protein L5)
- CD63 (CD63 molecule)
- RPL37A (ribosomal protein L37a)
- CLIC1 (CLIC family member 1)
- RPS8 (ribosomal protein S8)
- S100A9 (S100 calcium binding protein A9)
- B2M (beta-2-microglobulin)
- RPS19 (ribosomal protein S19)
- RPS9 (ribosomal protein S9)
- RPS2 (ribosomal protein S2)
- RPL28 (ribosomal protein L28)
- MT-ATP6 (mitochondrially encoded ATP synthase 6)
- H3-3B (H3.3 histone B)
- NACA (nascent polypeptide associated complex subunit alpha)
- NFKBIA (NFKB inhibitor alpha)
- MT-ND3 (mitochondrially encoded NADH dehydrogenase 3)
- RPSA (ribosomal protein SA)
- RPS15 (ribosomal protein S15)
- RPLP1 (ribosomal protein lateral stalk subunit P1)
- RPL21 (ribosomal protein L21)
- RPS11 (ribosomal protein S11)
- ANXA1 (annexin A1)
- SRGN (serglycin)
- RPL12 (ribosomal protein L12)
- RPS3 (ribosomal protein S3)
- MT-ND1 (mitochondrially encoded NADH dehydrogenase 1)
- S100A6 (S100 calcium binding protein A6)
- RPL37 (ribosomal protein L37)
- MT-ND2 (mitochondrially encoded NADH dehydrogenase 2)
- PTMA (prothymosin alpha)
- RPL11 (ribosomal protein L11)
- BTG1 (BTG anti-proliferation factor 1)
- RPL18A (ribosomal protein L18a)
- RPS23 (ribosomal protein S23)
- RPS7 (ribosomal protein S7)
- MT-ND5 (mitochondrially encoded NADH dehydrogenase 5)
- EEF1A1 (eukaryotic translation elongation factor 1 alpha 1)
- RPS27 (ribosomal protein S27)
- FTL (ferritin light chain)
- RPL3 (ribosomal protein L3)
- S100A8 (S100 calcium binding protein A8)
- MT-CO3 (mitochondrially encoded cytochrome c oxidase III)
- TNFAIP3 (TNF alpha induced protein 3)
- RPL14 (ribosomal protein L14)
- RPL15 (ribosomal protein L15)
- TPSAB1 (tryptase alpha/beta 1)
- VIM (vimentin)
- HSPA1A (heat shock protein family A (Hsp70) member 1A)
- RPS6 (ribosomal protein S6)
- RPL32 (ribosomal protein L32)
- S100A4 (S100 calcium binding protein A4)
- RPS14 (ribosomal protein S14)
- RPL9 (ribosomal protein L9)
- FOSB (FosB proto-oncogene, AP-1 transcription factor subunit)
- RPL29 (ribosomal protein L29)
- RPS25 (ribosomal protein S25)
- RPL19 (ribosomal protein L19)
- MT-CO1 (mitochondrially encoded cytochrome c oxidase I)
